# Purvalanol

Organism: Homo sapiens
Source: Probes & Drugs

Targets (24):
- CDK4 (cyclin dependent kinase 4): inhibitor; biochemical pActivity 5.0
- ALDH1A1 (aldehyde dehydrogenase 1 family member A1): biochemical pActivity 4.4
- CDK2 (cyclin dependent kinase 2): inhibitor; biochemical pActivity 8.22
- CCNA2 (cyclin A2): biochemical pActivity 8.22
- NTRK2 (neurotrophic receptor tyrosine kinase 2): biochemical pActivity 7.96; cellular pActivity 5.89
- MAPK3 (mitogen-activated protein kinase 3): inhibitor; biochemical pActivity 5.48
- CCNB1 (cyclin B1): biochemical pActivity 8.22; cellular pActivity 8.22
- NTRK1 (neurotrophic receptor tyrosine kinase 1): biochemical pActivity 7.29; cellular pActivity 5.77
- KDM4E (lysine demethylase 4E): biochemical pActivity 4.65
- ADRB3 (adrenoceptor beta 3): agonist
- CCNE2 (cyclin E2): biochemical pActivity 8.05
- PRKACB (protein kinase cAMP-activated catalytic subunit beta): biochemical pActivity 5.42
- CCNA1 (cyclin A1): biochemical pActivity 8.22
- MAPK1 (mitogen-activated protein kinase 1): inhibitor
- CCNE1 (cyclin E1): biochemical pActivity 8.05
- CDC28: biochemical pActivity 5.92
- CCNB2 (cyclin B2): biochemical pActivity 8.22; cellular pActivity 8.22
- PRKACG (protein kinase cAMP-activated catalytic subunit gamma): biochemical pActivity 5.42
- CCNB3 (cyclin B3): biochemical pActivity 8.22; cellular pActivity 8.22
- CDK1 (cyclin dependent kinase 1): binding agent; biochemical pActivity 4.7
- INSR (insulin receptor): biochemical pActivity 5.66
- CDK5R1 (cyclin dependent kinase 5 regulatory subunit 1): biochemical pActivity 8.22
- PRKACA (protein kinase cAMP-activated catalytic subunit alpha): biochemical pActivity 5.42
- CDK5 (cyclin dependent kinase 5): biochemical pActivity 8.22
